Kinase: FGFR1 (fibroblast growth factor receptor 1)
Species: Homo sapiens
Database: KEA3, Cheng.PPI library
Content: binding partners compiled by Cheng and colleagues

Interacting proteins (55):
- ANOS1 (anosmin 1)
- ATG5 (autophagy related 5)
- BNIP2 (BCL2 interacting protein 2)
- CDH1 (cadherin 1)
- CREBBP (CREB binding lysine acetyltransferase)
- CRK (CRK proto-oncogene, adaptor protein)
- CTNNB1 (catenin beta 1)
- CTPS2 (CTP synthase 2)
- EPHA4 (EPH receptor A4)
- ERBB3 (erb-b2 receptor tyrosine kinase 3)
- FDPS (farnesyl diphosphate synthase)
- FGF1 (fibroblast growth factor 1)
- FGF17 (fibroblast growth factor 17)
- FGF18 (fibroblast growth factor 18)
- FGF19 (fibroblast growth factor 19)
- FGF2 (fibroblast growth factor 2)
- FGF23 (fibroblast growth factor 23)
- FGF3 (fibroblast growth factor 3)
- FGF4 (fibroblast growth factor 4)
- FGF5 (fibroblast growth factor 5)
- FGF6 (fibroblast growth factor 6)
- FGF7 (fibroblast growth factor 7)
- FGF8 (fibroblast growth factor 8)
- FGF9 (fibroblast growth factor 9)
- FLRT3 (fibronectin leucine rich transmembrane protein 3)
- FRS2 (fibroblast growth factor receptor substrate 2)
- FRS3 (fibroblast growth factor receptor substrate 3)
- GCKR (glucokinase regulator)
- GRB14 (growth factor receptor bound protein 14)
- GRB2 (growth factor receptor bound protein 2)
- IL17RD (interleukin 17 receptor D)
- JAK2 (Janus kinase 2)
- KPNB1 (karyopherin subunit beta 1)
- MMP2 (matrix metallopeptidase 2)
- MYC (MYC proto-oncogene, bHLH transcription factor)
- NCAM1 (neural cell adhesion molecule 1)
- NCK2 (NCK adaptor protein 2)
- NEDD4 (NEDD4 E3 ubiquitin protein ligase)
- NRP1 (neuropilin 1)
- PFKFB2 (6-phosphofructo-2-kinase/fructose-2,6-biphosphatase 2)
- PIK3R1 (phosphoinositide-3-kinase regulatory subunit 1)
- PIK3R2 (phosphoinositide-3-kinase regulatory subunit 2)
- PLCG1 (phospholipase C gamma 1)
- PPP2R1B (protein phosphatase 2 scaffold subunit Abeta)
- PSME1 (proteasome activator subunit 1)
- RAB3GAP2 (RAB3 GTPase activating non-catalytic protein subunit 2)
- RPS6KA1 (ribosomal protein S6 kinase A1)
- RTN3 (reticulon 3)
- SH3BP2 (SH3 domain binding protein 2)
- SHC1 (SHC adaptor protein 1)
- SLA (Src like adaptor)
- SOS1 (SOS Ras/Rac guanine nucleotide exchange factor 1)
- SRC (SRC proto-oncogene, non-receptor tyrosine kinase)
- STAT3 (signal transducer and activator of transcription 3)
- TNS2 (tensin 2)
